# Aerobic glycolysis

Organism: Homo sapiens
Source: Harmonizome dataset WikiPathways Pathways 2024
Set type: pathway
Association: protein-pathway associations from curated pathways
Measurement: association by literature curation

Genes (12):
ALDOA ENO1 GAPDH GPI HK1 LDHA PFKM PGAM2 PGK1 PKM SLC2A1 TPI1

Link: https://www.wikipathways.org/pathways/WP4629.html
